Organism: Candidozyma auris
Source: Gene Ontology annotations
Aspect: molecular function
Evidence codes: IEA electronic annotation

Genes annotated directly (1):
- CJI97_002160: enables, IEA

GO term: phosphoribosylformylglycinamidine synthase activity
Catalysis of the reaction: N(2)-formyl-N(1)-(5-phospho-D-ribosyl)glycinamide + L-glutamine + ATP + H2O = 2-(formamido)-N(1)-(5-phospho-D-ribosyl)acetamidine + L-glutamate + ADP + 2 H+ + phosphate.
Identifier: GO:0004642
Parent terms: is a carbon-nitrogen ligase activity, with glutamine as amido-N-donor
